alpha-(1->3)-fucosyltransferase activity (GO:0046920)
Homo sapiens, miEAA, GO Annotations indirect mature

microRNAs (210):
hsa-let-7a-5p, hsa-let-7b-5p, hsa-let-7c-5p, hsa-let-7d-5p, hsa-let-7e-5p, hsa-let-7f-5p, hsa-let-7g-5p, hsa-let-7i-5p, hsa-miR-106a-5p, hsa-miR-106b-5p, hsa-miR-10a-3p, hsa-miR-10b-5p, hsa-miR-1180-3p, hsa-miR-1207-3p, hsa-miR-1207-5p, hsa-miR-122-5p, hsa-miR-1234-3p, hsa-miR-1251-5p, hsa-miR-1287-3p, hsa-miR-129-5p, hsa-miR-1290, hsa-miR-1301-3p, hsa-miR-1304-3p, hsa-miR-130a-3p, hsa-miR-130a-5p,
hsa-miR-130b-3p, hsa-miR-130b-5p, hsa-miR-136-5p, hsa-miR-137-3p, hsa-miR-138-5p, hsa-miR-141-3p, hsa-miR-142-5p, hsa-miR-1468-3p, hsa-miR-148a-5p, hsa-miR-17-5p, hsa-miR-183-5p, hsa-miR-186-3p, hsa-miR-186-5p, hsa-miR-18b-3p, hsa-miR-1915-3p, hsa-miR-192-5p, hsa-miR-198, hsa-miR-199a-3p, hsa-miR-200a-3p, hsa-miR-202-3p, hsa-miR-20a-5p, hsa-miR-20b-5p, hsa-miR-2115-5p, hsa-miR-215-5p, hsa-miR-224-3p,
hsa-miR-23a-3p, hsa-miR-23b-3p, hsa-miR-23c, hsa-miR-25-3p, hsa-miR-301a-3p, hsa-miR-301b-3p, hsa-miR-302c-5p, hsa-miR-3121-3p, hsa-miR-3124-3p, hsa-miR-3130-3p, hsa-miR-3133, hsa-miR-3134, hsa-miR-3135b, hsa-miR-3138, hsa-miR-3143, hsa-miR-3167, hsa-miR-32-5p, hsa-miR-331-3p, hsa-miR-335-5p, hsa-miR-338-3p, hsa-miR-34a-5p, hsa-miR-3609, hsa-miR-3613-3p, hsa-miR-3614-3p, hsa-miR-363-3p,
hsa-miR-3648, hsa-miR-3652, hsa-miR-3662, hsa-miR-3666, hsa-miR-367-3p, hsa-miR-3672, hsa-miR-371a-5p, hsa-miR-371b-5p, hsa-miR-372-5p, hsa-miR-373-5p, hsa-miR-378j, hsa-miR-383-3p, hsa-miR-3912-5p, hsa-miR-3913-3p, hsa-miR-3977, hsa-miR-4252, hsa-miR-4295, hsa-miR-4299, hsa-miR-4324, hsa-miR-4430, hsa-miR-4456, hsa-miR-4458, hsa-miR-4466, hsa-miR-4470, hsa-miR-4475,
hsa-miR-4486, hsa-miR-449b-3p, hsa-miR-4500, hsa-miR-4503, hsa-miR-450b-3p, hsa-miR-4524a-3p, hsa-miR-4530, hsa-miR-4534, hsa-miR-454-3p, hsa-miR-455-3p, hsa-miR-4635, hsa-miR-4645-5p, hsa-miR-4649-5p, hsa-miR-4650-5p, hsa-miR-4668-5p, hsa-miR-4673, hsa-miR-4691-3p, hsa-miR-4695-3p, hsa-miR-4698, hsa-miR-4713-3p, hsa-miR-4714-3p, hsa-miR-4726-3p, hsa-miR-4729, hsa-miR-4736, hsa-miR-4753-3p,
hsa-miR-4763-3p, hsa-miR-4772-3p, hsa-miR-4793-3p, hsa-miR-4796-3p, hsa-miR-484, hsa-miR-488-3p, hsa-miR-489-3p, hsa-miR-493-5p, hsa-miR-498-5p, hsa-miR-5001-3p, hsa-miR-500b-3p, hsa-miR-504-3p, hsa-miR-5047, hsa-miR-505-3p, hsa-miR-508-5p, hsa-miR-515-5p, hsa-miR-516a-3p, hsa-miR-516b-3p, hsa-miR-519d-3p, hsa-miR-519e-5p, hsa-miR-526b-3p, hsa-miR-526b-5p, hsa-miR-543, hsa-miR-548ad-3p, hsa-miR-548ah-5p,
hsa-miR-548at-5p, hsa-miR-548m, hsa-miR-552-5p, hsa-miR-5571-5p, hsa-miR-5584-3p, hsa-miR-5586-5p, hsa-miR-5589-3p, hsa-miR-5590-3p, hsa-miR-561-3p, hsa-miR-5681a, hsa-miR-5684, hsa-miR-5696, hsa-miR-570-3p, hsa-miR-576-3p, hsa-miR-578, hsa-miR-579-3p, hsa-miR-607, hsa-miR-616-5p, hsa-miR-638, hsa-miR-6514-5p, hsa-miR-6516-5p, hsa-miR-661, hsa-miR-664b-3p, hsa-miR-6729-5p, hsa-miR-6730-5p,
hsa-miR-6736-3p, hsa-miR-675-5p, hsa-miR-6764-5p, hsa-miR-6778-3p, hsa-miR-6787-3p, hsa-miR-6791-3p, hsa-miR-6807-5p, hsa-miR-6829-3p, hsa-miR-6832-3p, hsa-miR-6836-3p, hsa-miR-6839-5p, hsa-miR-6840-3p, hsa-miR-6850-3p, hsa-miR-6864-3p, hsa-miR-6879-3p, hsa-miR-6885-3p, hsa-miR-6890-3p, hsa-miR-7107-5p, hsa-miR-7150, hsa-miR-7156-3p, hsa-miR-7162-5p, hsa-miR-766-3p, hsa-miR-767-5p, hsa-miR-769-3p, hsa-miR-7703,
hsa-miR-7845-5p, hsa-miR-7855-5p, hsa-miR-8063, hsa-miR-8082, hsa-miR-876-5p, hsa-miR-92a-3p, hsa-miR-92b-3p, hsa-miR-93-5p, hsa-miR-939-3p, hsa-miR-98-5p
